Organism: Homo sapiens
Source: KEA3, Cheng.PPI library
Content: binding partners compiled by Cheng and colleagues

Interacting proteins (8):
AKT1 CALM1 CAMK1 CAMK1D CAMK4 SGK1 YWHAG YWHAH

Kinase: CAMKK1 (calcium/calmodulin dependent protein kinase kinase 1)
